microRNA set: GO0003923 gpi anchor transamidase activity
Species: Homo sapiens
Database: miEAA, miRWalk GO mature

microRNAs (13):
- hsa-miR-877-3p
- hsa-miR-26a-5p
- hsa-miR-34a-5p
- hsa-miR-92a-3p
- hsa-let-7b-5p
- hsa-let-7e-5p
- hsa-miR-941
- hsa-miR-16-5p
- hsa-miR-17-5p
- hsa-miR-331-3p
- hsa-miR-3157-5p
- hsa-miR-7-5p
- hsa-miR-1-3p
